Organism: Homo sapiens
Source: GenCC gene-disease validity submissions

Genes (1):
- RTN4IP1 (reticulon 4 interacting protein 1): moderate (autosomal recessive, Ambry Genetics); strong (autosomal recessive, Labcorp Genetics (formerly Invitae)) PMID:121304 PMID:26593267; strong (autosomal recessive, PanelApp Australia) PMID:26593267 PMID:31077085; definitive (autosomal recessive, G2P) PMID:26593267; 1 more

Disease: optic atrophy 10 with or without ataxia, impaired intellectual development, and seizures
Identifier: MONDO:0020737
